Organism: Xenopus tropicalis
Source: Alliance of Genome Resources disease annotations
Evidence codes: IEA electronic annotation

Associated genes (2):
- ada (adenosine deaminase): marker via orthology, IEA based on ADA (Hsa)
- ada.2 (adenosine deaminase, gene 2): marker via orthology, IEA based on ADA (Hsa)

Disease: Q fever
A primary bacterial infectious disease that is a zoonotic infectious disease affecting multiple organs, has material basis in Coxiella burnetii, which is transmitted by inhalation of air contaminated by barnyard dust containing dried placental material, birth fluids, or excreta of infected herd animals, transmitted by ingestion of contaminated milk, transmitted by tick bites and transmitted by contact with infected person. The infection has symptom fever, has symptom headache, has symptom cough, has symptom pleuritic chest pain, has symptom myalgia and has symptom arthralgia.
Identifier: DOID:11100
Synonyms: Acute Q Fever; Acute Q Fevers; Chronic Q Fever; Chronic Q Fevers; Coxiella burnetii Fever; Coxiella burnetii Fevers
Parent terms: is a primary bacterial infectious disease; is a Gram-Negative Bacterial Infections
